Organism: Homo sapiens
Source: ChEA3, Enrichr query co-occurrence library
Content: the 300 genes that most often appear with the factor in gene lists submitted for enrichment analysis

Co-occurring genes (299):
IRX3, IRX2, GATA3, NR2F2, FOXC1, SOX9, BHLHE40, EGR1, NR2F1, MEIS1, LRIG1, TFAP2A, ID2, FOS, MSX1, IRX1, NCOA3, PTP4A3, GATD3, PXDN, AURKB, DUSP6, KLF4, EFNB2, CYP1B1,
ID1, MAFB, IGFBP3, DDIT4, MEIS2, HOOK2, TBX3, FZD9, SIX1, SOX4, EBF1, NR4A2, CCN1, PITX2, ID3, FOXA1, ATF3, JUN, FGFR3, HHAT, IGFBP5, FGFR1, CITED2, EBF3, ZFHX3,
EPHA4, BCL11B, DLEC1, GDF15, CCND1, CDKN1A, ADM, EFNA5, SERPINB8, SGK1, MYC, CELSR1, CRNDE, OSER1, RUNX1, MECOM, GAS1, PBX1, THBS1, ID4, JAG1, SOX11, TBX2, BAMBI, TGFB2,
NFIB, FGFR2, AUTS2, MLF2, MSX2, HOXA5, EGR3, MAF, IGFBP2, AHNAK, IRS1, SHOX2, CXCL12, ZBTB16, FST, LOXL2, WNT5A, NFIA, CASZ1, BCL11A, TGFBI, PLPPR3, FZD7, CXXC1, DUSP4,
SHISA2, GBX2, SMIM29, FHL2, TINAGL1, TCF7L2, LEF1, CADM1, STC2, PITX1, HOOK1, COL5A1, PAX6, PHLDA1, CDH13, ADAMTS1, CXCR4, TPM1, VCAN, DACH1, SMAD6, CCN2, BMP7, FOSB, NFIX,
COL1A1, ACKR3, CEBPA, IRS2, TWIST1, DKK1, JUNB, TNC, DUSP5, TFAP2B, ONECUT2, FZD2, DDR2, INHBB, HOXB2, EBF2, SOX2, SEMA3C, ZFP36L1, EMP1, GADD45B, RGMA, CDKN1C, MN1, CD44,
GJA1, NELL2, PCDH7, FOSL2, CYP26B1, HMGA2, CDH2, EGR2, ZFP36L2, ARL4C, LPAR1, PXMP2, PCDHB16, DPYSL2, PLK2, ZIC2, TIMP3, BMP4, KLF6, ZIC1, BTG2, CAMK2N1, LHX2, MRTFA, NTN1,
OSR2, SNAI2, PMAIP1, HEY1, CDH11, TRIB1, ADGRL2, PLPP3, ARID5B, MYB, SEMA6A, RHOB, TRPS1, SFRP1, ETS1, CCL2, EPAS1, LIMCH1, CCND2, NUAK1, PRSS23, EGLN3, COL2A1, EPHB3, GATA2,
WNT4, TGIF1, EFNA1, FOXQ1, GADD45G, ENC1, NDRG1, SERPINE2, NRG1, BMP2, BCL6, TXNIP, AXIN2, VIM, PDGFRA, CXCL10, SETBP1, COL4A2, POU4F1, LOX, EFNA2, CRIP2, FBN2, MT2A, SOCS2,
GATA6, SFRP2, NPRL3, CADPS2, RORA, CEBPD, KIF26B, SLIT2, KLF5, DSP, DUSP12, CRABP2, ANK1, PRDM1, LMX1B, UNC5B, FLRT2, POU3F3, ZEB2, SIX2, SOCS3, EN1, KIT, PROX1, CAV1,
NRP1, NTRK2, SATB2, FAT1, ANK3, SALL1, PIK3R1, DDR1, CXXC5, SLC2A1, GSE1, CHEK2, FOXD1, EPHA7, IRX4, PRRX1, IGF1R, TFAP2C, SPARC, EDN1, MYCN, KCNMA1, HOXC6, ATP1B1, CD9,
GLI3, NRN1, GFRA1, LAMC2, FABP5P1, BHLHE41, HOXC4, ALCAM, IER3, RGS2, MARCKS, NEBL, SPRY1, KITLG, KLF9, NPPC, SMAD7, LFNG, FRZB, TENM4, HTRA1, HEY2, MEF2C, VEGFA

Transcription factor: IRX5 (iroquois homeobox 5)
